Kinase: NEK6 (NIMA related kinase 6)
Organism: Homo sapiens
Source: KEA3, prePPI library
Content: binding partners predicted by PrePPI

Interacting proteins (699):
ATM, SRC, BIRC5, GRK1, CDKN2A, GSK3A, ACVR2B, OXSR1, NEDD4, RAC1, TAOK3, CAMK2G, GAS7, MAVS, CDK20, DLG1, RPS6KA4, EPHA1, MALT1, SGK3, PRKAR1A, NUAK2, MAPK8IP2, PRKCI, STAT5B,
CD28, NOTCH2, H2AX, CCDC85B, PXK, PTK2, IKZF3, DCTN1, PPP1CB, OTUD7B, PIN1, PTPRC, EP300, PRKAR2A, AURKB, CDKN1A, PDGFRA, STK32C, SEPTIN7, MTOR, VAV3, CASP3, DAPK3, MARK3, MUL1,
BUB1, DAPK2, RPS6KA5, PKM, SUMO1, SGK2, PHKG2, RPS6KB1, MAPK8, STAT3, MAP2K3, MARK2, RIPK3, TGM2, RALB, TRIM23, GNA13, DNAAF5, TRIP4, RASA1, TRAF6, PTPRE, RIPK2, BTK, STAT5A,
TRAF3IP2, PHIP, NIM1K, ARHGEF2, CREBBP, BCL3, PTN, YWHAG, DYNC1LI1, PRDX3, UBE2I, CDC16, PAK6, PPP2CA, PDS5B, EML4, SH3RF1, CARD11, EGFR, NCAPD3, ZDHHC17, NFKBIB, AKT1, PTK6, NTRK3,
AURKAIP1, NCAPG, MKNK2, SBK2, HDAC1, HECTD3, PRKCH, CDC42BPG, TRIM27, CD2AP, DLGAP5, STK32B, CCNG2, FYN, RYK, NTRK1, HCLS1, CUL7, TP53, HIPK1, MAP4K4, CUL4A, ARHGAP33, PPP1CC, APP,
BMPR1A, STAT1, CALR, TNFSF11, TLE5, MYLK2, HRAS, CAMKK2, GSK3B, MAD2L2, NEK2, NDC80, CHUK, MAK, NEK1, NCK1, GJA1, LRPPRC, DCLK2, PINX1, CSNK2A2, RIPK1, SPTBN1, MIB2, NFKBIA,
NEK11, MYC, TAOK2, MDM2, TPX2, CDC37, ACVR1, CDK3, MAPK3, JAK3, MAST2, ROCK1, LITAF, MAP3K7, BUB3, FGFR2, F2R, IKBKE, SMAD6, MARK1, RELA, CDC20, CDKL2, INSR, CCNK,
RHOB, MMS19, MAP2K7, PAK2, LYN, ACVRL1, SMURF1, PCID2, CD44, AR, IRAK2, MYLK, LRRK1, RHOA, REC8, BRAF, AURKC, CSNK1G3, TEK, CIRSR, HERC2, PIK3R4, USP9X, HSP90AB1, PRKCB,
MYCBP2, TRIB3, ESPL1, ELP1, BMPR2, CD40, SMAD4, PSKH1, TRAF1, ARRB2, TFG, CDC25C, PRAM1, NFKBID, PTPN11, RCC1, PRKAA2, NEK5, STK3, DTL, CCNA2, MYH9, MAP3K3, ATP2C1, RBL1,
MAPK9, ERBB4, ZZEF1, TNFRSF10B, CCNF, CDK8, TNFRSF1A, CHEK2, PRKG2, KIT, LPAR1, STK26, TSSK3, PRKD2, NKIRAS2, PDCD6IP, CDC23, PRKCD, PRRX2, TBK1, PRKAA1, RPS6KA1, CCNB1, KIF23, MAP3K5,
STK4, MCM7, EDN1, VCP, PAK1, UBE2N, TAB2, SMC2, CAMKK1, ASZ1, TGFBR1, CDKL5, MAST3, RPS6KA3, PEAK1, DCLK3, MAPK13, MAP2K5, STK40, DSCC1, L3MBTL1, BUB1B, FASLG, MRE11, EIF2AK3,
NEK4, MARK4, STK31, IRS1, SPEG, CDKN2B, PSMD10, CDK1, NCAPD2, MAP4K2, PTPRG, KIF3C, CDK5, IKZF1, TSSK1B, TOP3B, CDK15, CCND3, PRKD3, PRKN, ITSN1, PRKCA, SMARCA4, TPR, ESR1,
PSMG2, MAPK7, CXXC5, MAP3K4, TNIK, ERBB3, CSNK2A1, GRK2, EML2, TRAF5, EZR, VAV2, CCNA1, CILK1, LTBR, SIK2, PHKG1, SOCS1, EML3, SMC3, CAPZB, NFKB1, SYK, IL6ST, CCNE1,
CDK11B, RAD50, CSNK2A3, PTK2B, WNK2, ULK2, MAP3K12, HDAC3, CDK14, APC, MAPKAPK2, ERCC6L2, CIT, MAPRE1, MAST4, HSP90AA1, BCR, PPP2R5C, CDK6, CKS1B, CD74, SLC1A5, PLK3, PRKACG, GRK5,
NEK8, IKBKG, HIPK4, TAOK1, MAP3K2, TCF4, ERBB2, MASTL, PAFAH1B1, NEBL, MINK1, GNB1, RARA, UBD, MLH1, NUSAP1, SMAD3, HCK, PRMT5, FOXM1, AKT3, CDKL4, XPO5, MAPK12, GRK6,
BRSK2, CUL9, MAP2K6, NBN, CASP10, YWHAB, PLK2, MAP3K6, EPHA4, TASOR2, PKIA, STK25, CDK2, MELK, MAPK6, CHMP1A, NUP93, NEK9, RNF31, RUVBL2, POMK, PRKCZ, LNX1, TRIM28, STK17B,
ROCK2, ERN2, PRKD1, NECAB2, STRADB, DYRK1A, LZTS2, DAPK1, KDELR1, IGF1R, CETN2, UBR2, PKMYT1, REL, ERN1, CDC42, MAPK1, IRAK1, PKN1, MAP3K21, YWHAZ, MYO1C, ADRB2, MYD88, SRPK1,
PKN3, GRK4, MAP3K8, STK36, CAPRIN1, MIF, RHOC, SMURF2, NEK3, BCL2, CDKN2D, SGK1, WWTR1, CSNK1A1, PLK1, WEE1, FGFR1, BCCIP, PBK, LIMK1, AKT2, CDKL1, BRCA1, PRKX, SNRK,
RPS6KA6, MAP4K1, CANT1, TCF3, SQSTM1, ULK1, DYRK4, UBE3A, PPP1CA, CABLES2, STK35, TGFA, YES1, CCAR2, TRIO, GRK7, STKLD1, PRKAR1B, TLK1, KDM4B, RELB, TSSK4, ATF4, CDK7, IPO4,
HIPK2, KALRN, ELAVL1, PPM1A, HBEGF, UHMK1, PDPK1, CAMK2A, SCYL1, TSSK2, PTK7, HACD3, TRIB2, PRKCQ, CTNNB1, NCK2, DERA, YWHAQ, CAMK2D, ULK3, MAPKAPK5, MAPK11, ARRB1, IL31RA, PTPN3,
YWHAH, GRB10, PRKCG, MAP3K10, AURKA, CCNG1, NOTCH1, RAD21, TRAF2, ACVR1B, MYLK3, MAP3K11, STK11, SIK1, ESPN, PRKAR2B, LIMK2, HDAC2, RB1, STK16, PMF1, PDGFRB, TSSK6, TERF2, PEBP1,
CHMP3, GRB2, MAP3K20, FKBP1A, TTK, CCND1, MAP4K5, PSKH2, RPS6, BARD1, MAST1, HIPK3, ANXA2, PACSIN2, PPP1R2, CASP8, PDPK2P, MAP3K9, RPS6KA2, MAPK15, PTEN, USP44, CAMK1D, SOX2, NEK10,
MAPRE3, CDC14A, NCAPG2, EIF4E, LATS1, CDC27, PRKACA, FANCI, BCAR1, MKNK1, BTRC, CAMKV, PIM3, FZR1, NRBP1, NSL1, ACVR1C, RAF1, NUMA1, NEK7, CDC42BPA, ABL1, EEF1D, IKBKB, MAPK4,
LHFPL2, ANAPC10, TTN, BCL10, KRT31, RIOK3, CUL1, ILK, FLNA, XIAP, CDC42BPB, PAK4, NCOA3, MAP3K19, PPP2R1A, CENPF, CSNK1E, CUL3, RPS7, CSK, DCLK1, PHLDA3, HSPA5, MACF1, DYRK2,
PIM1, MAP2K1, CDK19, TRIB1, CDK10, PIM2, SPTAN1, SFN, CSNK1D, IHO1, JAK1, LCK, NUAK1, KRT40, TGFBR2, SIK3, PKN2, ECT2, NLK, CDK9, EIF4EBP1, MAPK14, HGS, JAK2, CFLAR,
MAP3K14, STAG1, MAP3K1, KIF18A, PAK5, SUMO2, STK32A, CCND2, BIRC2, CDC7, BRSK1, NUP43, DYNLL1, PHF1, PSMD2, VAV1, PLEKHG5, PRKG1, VRK3, TOP2A, HSD17B14, LATS2, DDR2, KCTD5, DGKZ,
CENPE, TERF1, GCN1, TLK2, WEE2, CCNY, TNK2, ACVR2A, RPS6KC1, GIT1, PRAG1, PML, PRKACB, INCA1, MIER1, NDFIP2, STK24, PRKCE, RBBP6, FGFR4, GNAI2, MERTK, CRK, NRK, STK38L,
PAK3, NPM1, ZDHHC13, NEK6, DMPK, CDK11A, FLT1, CHEK1, FGR, EIF2AK2, IRAK4, PLK4, CAMK1, PINK1, TEX14, YWHAE, NEDD9, SMC1A, FADD, RBBP4, ANKRA2, CDK4, CDK13, FN1
